Organism: Homo sapiens
Source: Enrichr library Rare Diseases AutoRIF ARCHS4 Predictions
Set type: genes associated with a disease
Resource: https://amp.pharm.mssm.edu/geneshot/

Genes (200):
CALU, COL6A2, FKBP10, MLEC, GIPC1, NID1, LZTS2, MXRA8, CDC42BPB, SH3BP4, COL5A2, LOX, PLXNB2, CALR, MFGE8, GNA11, NCKAP1, ANKRD52, ABL1, HEG1, CALD1, CD151, GALNT10, COL16A1, PCDHGB5,
FAM168B, MARVELD1, NFE2L1, CNOT12, ZC3H7B, FSTL1, CDC50A, ITGAV, AFF4, PVR, DDR2, FNDC3B, ATP2B4, BLTP2, GNG12, DAB2IP, YAP1, RRBP1, DYNC1H1, COL1A1, EMILIN1, NT5E, ANO6, SLC39A7, LAMB1,
MYH9, CTNNA1, RAD23B, ZDHHC5, KIRREL1, SEC61A1, COL12A1, CCND1, MRC2, GALNT2, SPTBN1, LRP1, KIF1C, TIMP2, KIF13A, GAS6, TM9SF3, CAVIN1, PLOD1, MBTPS1, CLMP, POFUT1, TAGLN, MYL9, CTHRC1,
EXT2, SELENON, ADGRA2, VEGFC, SCARF2, ATRN, PLOD2, SH3PXD2A, FKBP9, RAB11FIP5, ITGB5, TRIO, GPR107, DAG1, ADAM9, FERMT2, CRTAP, PTK7, FRMD6, GTF3C1, MYO1B, CTNND1, EFEMP2, PLXNA1, SH3PXD2B,
CHPF2, ARHGAP35, AMOTL1, PXDN, MMP2, FLNB, SURF4, ITGB1, TEAD1, MGAT4B, MICAL2, ECE1, PALM2AKAP2, MXRA7, SERPINH1, LTBP1, CHST3, BCAR1, ACTN4, CDH11, NOMO1, SLC12A4, BMP1, CHPF, SNX33,
LOXL2, CYTH3, EHD2, GANAB, HSPG2, OSMR, FN1, SHC1, FLNA, NOTCH2, PARVA, CCN2, GPC1, VCL, HDLBP, CAPN2, TAOK2, LASP1, LMO7, P4HB, POFUT2, ARHGEF17, TRAM2, SLC38A2, CCN1,
EVC, CRIM1, LAMA4, COL6A3, SMTN, MYO1C, COL5A1, ACTN1, LAMC1, PTPRM, APLP2, VASN, THBS1, EXT1, NIBAN2, PTPRK, LRRC59, LMNA, LAMB2, SPARC, EIF4G1, LTBP2, PTPN14, HTRA1, TMEM184B,
MPRIP, APP, CKAP4, AFAP1, ERF, TPM4, SLC4A2, BPNT2, CLIC4, CREB3L2, MMP14, PDGFRB, DOCK1, COL4A2, IRS1, JCAD, CREB3L1, SYDE1, FBN1, COL6A1, MAP4, MYOF, NDST1, LOXL1, LIMA1

Gene set: Exostoses multiple type 2
